Disease: Urinary Bladder Neoplasms
Species: Homo sapiens
Database: Comparative Toxicogenomics Database
Identifier: MESH:D001749

Marker or mechanism genes (152):
- ACHE: PMID 29644616
- AKT1: PMID 36115647
- AMFR: PMID 9241080
- ANKFY1: PMID 26039340
- ANPEP: PMID 26039340
- ANXA2R: PMID 26039340
- APOBEC3B: PMID 23852168, 27643540
- AQP3: PMID 22306368
- ARID1A: PMID 21822268
- AS3MT: PMID 22747749, 29669044, 29859237, 32539094
- ASAP1: PMID 26039340
- ASXL2 (ASXL transcriptional regulator 2): PMID 24121791
- ATM: PMID 24121791
- ATP5F1D: PMID 26039340
- BAP1: PMID 25231345
- BCL2: PMID 36115647
- BIRC3: PMID 12926068
- BPTF: PMID 24121791
- CALHM1: PMID 26039340
- CAT: PMID 35764155
- CCND1: PMID 36115647
- CCNE1: PMID 20972438, 27514407
- CDH1: PMID 17520682, 26901067
- CDKN1A: PMID 18640142
- CDKN2A: PMID 12973940, 15987713
- CHD6: PMID 21822268
- CLPTM1L: PMID 19151717
- CREBBP: PMID 21822268
- CXCL8: PMID 22015448
- CYP17A1: PMID 35764155
- CYP4B1 (cytochrome P450 family 4 subfamily B member 1): PMID 18713828
- EGFR: PMID 11723127, 23523951
- ENO2: PMID 22613180
- EOMES (eomesodermin): PMID 26039340
- EP300: PMID 21822268
- ERBB2: PMID 34291863
- ERCC2: PMID 24121791, 27111033
- ERCC4: PMID 20062074
- ESPL1: PMID 24121792
- ESR1: PMID 16712894, 35764155
- ESR2: PMID 16700038
- FANCA: PMID 24121791
- FAS (Fas cell surface death receptor): PMID 9070496
- FBXW8: PMID 26039340
- FERMT2: PMID 21624607
- FGFR3: PMID 19855393, 20348956, 21936542, 24121792, 26853465
- GGH: PMID 19815704
- GLI1: PMID 20179202
- GPX1: PMID 15247771, 35764155
- GSK3B: PMID 36115647
- GSTM1: PMID 18505952, 20972438
- GSTO2: PMID 22306368
- GSTP1: PMID 12500666, 22306368, 7729958
- GSTZ1: PMID 22306368
- HDAC4: PMID 21507255
- HIF1A: PMID 36115647
- HMGB3: PMID 30639441
- HMGN5: PMID 22109888
- HOXA9: PMID 26332997
- HRAS (HRas proto-oncogene, GTPase): PMID 15958052, 2228319, 2278634
- IGF1: PMID 19415693
- IGFBP3: PMID 21347663
- IGFBP5: PMID 26039340
- IGSF21: PMID 26039340
- INPP4B: PMID 29415082
- ISL1: PMID 26332997
- JAK2: PMID 36115647
- KCNJ12: PMID 34755307
- KDM6A: PMID 21822268
- KLF5: PMID 27514407
- KMT2A: PMID 21822268
- KMT2C: PMID 21822268
- KMT2D: PMID 24121791
- KRAS: PMID 29644616
- KRT16: PMID 20186695
- KRT72 (keratin 72): PMID 20186695
- LAMA2: PMID 26039340
- LIG1: PMID 8631603
- LOXL1: PMID 17456585
- LOXL4: PMID 17456585
- MAGEA9: PMID 17290406
- MAPK15: PMID 26039340
- MIR100: PMID 30026881
- MIR132: PMID 34755307
- MIR145: PMID 30026881
- MIR186: PMID 34291859
- MIR193B: PMID 35764155
- MIR221: PMID 35764155
- MIR27A: PMID 35764155
- MIR29C: PMID 30026881
- MIR33B: PMID 30026881
- MIR34B: PMID 30026881
- MIR4324: PMID 30026881
- MIR532: PMID 30639441
- MIR93: PMID 35764155
- MIR99A: PMID 30026881
- MMP2: PMID 30548095
- MMP9: PMID 30548095
- MPO: PMID 14729580
- MT1A: PMID 16565513
- MT2A: PMID 16565513, 7729958
- MT3: PMID 16854967
- MTHFR: PMID 22747749
- MTOR: PMID 36115647
- MYC: PMID 2228319
- NAT1: PMID 16003747
- NAT2: PMID 10022756, 15717312, 18505952, 20972438, 24221535
- NCAN: PMID 26039340
- NCOR1: PMID 21822268
- NECTIN2: PMID 29321541
- NQO1: PMID 8631603
- NRSN1: PMID 26039340
- OR8S1: PMID 26039340
- PABPC1: PMID 25783786
- PIP5K1A: PMID 34755307
- POLB: PMID 8631603
- PON1: PMID 35764155
- POR: PMID 8631603
- PPP3CC: PMID 29275364
- PRDM2: PMID 26039340
- PRSS3: PMID 15987713
- PSCA: PMID 19648920, 20083643
- PSMB2: PMID 26039340
- PTGS2: PMID 10582676, 10873095, 12442003, 12664575, 16098373
- RAB27A: PMID 34291859
- RAB27B (RAB27B, member RAS oncogene family): PMID 34291859
- RALGPS1: PMID 26039340
- RASSF1: PMID 15987713
- RB1: OMIM 109800
- RHOA: PMID 19896475
- SLC12A7: PMID 26039340
- SLC19A1 (solute carrier family 19 member 1): PMID 21760912
- SMC1A: PMID 24121791
- SMC1B: PMID 24121791
- SOD1: PMID 35764155
- SOD2: PMID 14729580, 18930813
- SOX2: PMID 29396848
- SRC: PMID 11723127, 17093206
- STAG2: PMID 24121789, 24121791, 24121792
- STAT3: PMID 36115647
- TACC3: PMID 24121792
- TERT: PMID 19151717
- TFRC: PMID 16904380
- TIMP2: PMID 30548095
- TP53: PMID 11376694, 12706858
- TRPV1: PMID 19502594
- TYMP: PMID 11103787, 15841086
- UGT2B7: PMID 15615884
- USP7: PMID 26039340
- VWA3A (von Willebrand factor A domain containing 3A): PMID 26039340
- YJEFN3: PMID 26039340
- ZNF609: PMID 35567596

Therapeutic target genes (7):
- TNF (tumor necrosis factor): PMID 1674182
- IFNA2 (interferon alpha 2): PMID 17172406
- IFNB1 (interferon beta 1): PMID 2297754
- CDKN2A (cyclin dependent kinase inhibitor 2A): PMID 12973940, 15987713
- IFNA: PMID 1674182, 2297754
- CSF3 (colony stimulating factor 3): PMID 17515069, 7525883
- IL2 (interleukin 2): PMID 1949363, 3495671
